Organism: Caenorhabditis elegans
Source: WormEnrichr library GO Molecular Function 2018
Set type: genes annotated to a Gene Ontology molecular function

Genes (14):
vha-4, vha-13, vha-16, vha-2, unc-32, vha-11, vha-6, pmr-1, vha-5, vha-1, vha-14, vha-12, sca-1, vha-7

Gene list: hydrogen-exporting ATPase activity (GO:0036442)
